Organism: Homo sapiens
Source: CellMarker 2.0
Tissue: Pancreas
Condition: normal

Marker genes (29):
- ADCYAP1 (adenylate cyclase activating polypeptide 1): reported as PACAP; single-cell sequencing (PMID 27693023)
- BMP: experiment (PMID 32354994)
- BMP-5: single-cell sequencing (PMID 27693023)
- BMPR1A (bone morphogenetic protein receptor type 1A): experiment (PMID 32354994)
- C-peptide: experiment (PMID 34478642)
- CD99 (CD99 molecule (Xg blood group)): experiment (PMID 27687889)
- CDKN1C (cyclin dependent kinase inhibitor 1C): single-cell sequencing (PMID 27693023)
- DLK1 (delta like non-canonical Notch ligand 1): single-cell sequencing (PMID 27693023)
- FXYD2 (FXYD domain containing ion transport regulator 2): experiment (PMID 20379810)
- FXYD2-gamma: experiment (PMID 20379810)
- Glucose transporter type 2: experiment (PMID 9584121)
- HEPACAM2 (HEPACAM family member 2): experiment (PMID 21947380)
- INS (insulin): experiment (PMID 30865899, 32612268, 33212097, 35043148, 35279781); single-cell sequencing (PMID 28965763)
- Islet amyloid polypeptide: experiment (PMID 9584121)
- MAFA (MAF bZIP transcription factor A): experiment (PMID 35279781)
- NKX6-1 (NK6 homeobox 1): experiment (PMID 35279781)
- NPTX2 (neuronal pentraxin 2): single-cell sequencing (PMID 27693023)
- PDX1 (pancreatic and duodenal homeobox 1): experiment (PMID 32354994, 35043148, 35279781, 9584121); single-cell sequencing (PMID 27693023)
- PFKFB2 (6-phosphofructo-2-kinase/fructose-2,6-biphosphatase 2): single-cell sequencing (PMID 27693023)
- PIR (pirin): single-cell sequencing (PMID 27693023)
- PTGDR2 (prostaglandin D2 receptor 2): reported as GPR44; experiment (PMID 26467464)
- SIX2 (SIX homeobox 2): single-cell sequencing (PMID 27693023)
- SIX3 (SIX homeobox 3): single-cell sequencing (PMID 27693023)
- SLC2A2 (solute carrier family 2 member 2): experiment (PMID 35279781)
- SMAD9 (SMAD family member 9): single-cell sequencing (PMID 27693023)
- SYT13 (synaptotagmin 13): single-cell sequencing (PMID 27693023)
- Tetraspanin-7: experiment (PMID 20587347)
- TFCP2L1 (transcription factor CP2 like 1): reported as CRTR1; single-cell sequencing (PMID 27693023)
- TGFBR3 (transforming growth factor beta receptor 3): single-cell sequencing (PMID 27693023)

Cell type: Beta cell(β cell), Pancreas
Cell Ontology: CL:0000169
Papers: Mice lacking the homeodomain transcription factor Nkx2.2 have diabetes due to arrested differentiation of pancreatic beta cells. Development (Cambridge, England) 1998 (PMID 9584121) | A genomic-based approach identifies FXYD domain containing ion transport regulator 2 (FXYD2)gammaa as a pancreatic beta cell-specific biomarker. Diabetologia 2010 (PMID 20379810) | Antibody-based proteomics for discovery and exploration of proteins expressed in pancreatic islets. Discovery medicine 2010 (PMID 20587347) | Pancreatic islet and progenitor cell surface markers with cell sorting potential. Diabetologia 2011 (PMID 21947380) | GPR44 is a pancreatic protein restricted to the human beta cell. Acta diabetologica 2015 (PMID 26467464) | CD99 as surface anchor for human islet endocrine cell purification. Journal of tissue engineering and regenerative medicine 2016 (PMID 27687889) | A Single-Cell Transcriptome Atlas of the Human Pancreas. Cell systems 2016 (PMID 27693023) | Single-Cell Analysis of Human Pancreas Reveals Transcriptional Signatures of Aging and Somatic Mutation Patterns. Cell 2017 (PMID 28965763)
